Organism: Drosophila melanogaster
Source: FlyBase gene groups

Members (4):
SdhA, SdhB, SdhC, SdhD

Gene group: Mitochondrial complex ii (succinate dehydrogenase) (MCII-U)
Identifier: FBgg0001842
Parent terms: subgroup of Mitochondrial oxphos complex variants (OXPHOS-V)
